Organism: Sus scrofa
Source: Gene Ontology annotations
Aspect: cellular component
Evidence codes: IBA biological aspect of ancestor; IEA electronic annotation

Genes annotated directly (2):
- FARSA (phenylalanyl-tRNA synthetase subunit alpha): part of, IBA; IEA
- LOC110261142: part of, IBA

GO term: phenylalanine-tRNA ligase complex
An enzyme complex that catalyzes the ligation of phenylalanine to tRNA(Phe), forming L-phenylalanyl-tRNA(Phe).
Identifier: GO:0009328
Parent terms: is a catalytic complex; part of cytoplasm
